Kidney Resident macrophage - Kidney
Homo sapiens, Enrichr library HuBMAP ASCTplusB augmented 2022

Set type: marker genes of a cell type
Resource: https://hubmapconsortium.github.io/ccf-asct-reporter/

Genes (103):
- A2M (alpha-2-macroglobulin)
- ABCA6 (ATP binding cassette subfamily A member 6)
- ABO (ABO, alpha 1-3-N-acetylgalactosaminyltransferase and alpha 1-3-galactosyltransferase)
- ADAM28 (ADAM metallopeptidase domain 28)
- ADAMTSL2 (ADAMTS like 2)
- ADCY4 (adenylate cyclase 4)
- ALOX5AP (arachidonate 5-lipoxygenase activating protein)
- AOAH (acyloxyacyl hydrolase)
- APOL3 (apolipoprotein L3)
- ARHGAP15 (Rho GTPase activating protein 15)
- ASPA (aspartoacylase)
- ATP8B4 (ATPase phospholipid transporting 8B4 (putative))
- BIN2 (bridging integrator 2)
- C1orf162 (chromosome 1 open reading frame 162)
- C1QA (complement C1q A chain)
- C1QB (complement C1q B chain)
- C1QC (complement C1q C chain)
- C3AR1 (complement C3a receptor 1)
- CARD16 (caspase recruitment domain family member 16)
- CCR1 (C-C motif chemokine receptor 1)
- CD14 (CD14 molecule)
- CD163 (CD163 molecule)
- CD300A (CD300a molecule)
- CD53 (CD53 molecule)
- CD84 (CD84 molecule)
- CD86 (CD86 molecule)
- CD93 (CD93 molecule)
- CLEC10A (C-type lectin domain containing 10A)
- CMKLR1 (chemerin chemokine-like receptor 1)
- CSF1R (colony stimulating factor 1 receptor)
- CYSLTR2 (cysteinyl leukotriene receptor 2)
- CYTH4 (cytohesin 4)
- DOCK10 (dedicator of cytokinesis 10)
- ECM2 (extracellular matrix protein 2)
- ELN (elastin)
- ESR1 (estrogen receptor 1)
- EVI2B (ecotropic viral integration site 2B)
- F13A1 (coagulation factor XIII A chain)
- FAM20A (FAM20A golgi associated secretory pathway pseudokinase)
- FCER1G (Fc epsilon receptor Ig)
- FCGR2B (Fc gamma receptor IIb)
- FCGR3A (Fc gamma receptor IIIa)
- FGD2 (FYVE, RhoGEF and PH domain containing 2)
- FGL2 (fibrinogen like 2)
- FGR (FGR proto-oncogene, Src family tyrosine kinase)
- FOLR2 (folate receptor beta)
- FPR3 (formyl peptide receptor 3)
- FYB1 (FYN binding protein 1)
- GBP4 (guanylate binding protein 4)
- GGT5 (gamma-glutamyltransferase 5)
- GPR65 (G protein-coupled receptor 65)
- HAVCR2 (hepatitis A virus cellular receptor 2)
- HCK (HCK proto-oncogene, Src family tyrosine kinase)
- HCLS1 (hematopoietic cell-specific Lyn substrate 1)
- HCST (hematopoietic cell signal transducer)
- HLA-DMA (major histocompatibility complex, class II, DM alpha)
- HLA-DPA1 (major histocompatibility complex, class II, DP alpha 1)
- HLA-DRA (major histocompatibility complex, class II, DR alpha)
- HLA-DRB3 (major histocompatibility complex, class II, DR beta 3)
- IFI27 (interferon alpha inducible protein 27)
- IL7R (interleukin 7 receptor)
- IRAG1 (inositol 1,4,5-triphosphate receptor associated 1)
- IRAG2 (inositol 1,4,5-triphosphate receptor associated 2)
- JAML (junction adhesion molecule like)
- LILRB2 (leukocyte immunoglobulin like receptor B2)
- LILRB4 (leukocyte immunoglobulin like receptor B4)
- LY86 (lymphocyte antigen 86)
- LYZ (lysozyme)
- MNDA (myeloid cell nuclear differentiation antigen)
- MPEG1 (macrophage expressed 1)
- MRC1 (mannose receptor C-type 1)
- MS4A4A (membrane spanning 4-domains A4A)
- MS4A6A (membrane spanning 4-domains A6A)
- MS4A7 (membrane spanning 4-domains A7)
- MYH11 (myosin heavy chain 11)
- NCF4 (neutrophil cytosolic factor 4)
- NCKAP1L (NCK associated protein 1 like)
- PARVG (parvin gamma)
- PILRA (paired immunoglobin like type 2 receptor alpha)
- PLEK (pleckstrin)
- PLN (phospholamban)
- PRELP (proline and arginine rich end leucine rich repeat protein)
- PTGIR (prostaglandin I2 receptor)
- PTPRC (protein tyrosine phosphatase receptor type C)
- RAMP3 (receptor activity modifying protein 3)
- RBP5 (retinol binding protein 5)
- RCSD1 (RCSD domain containing 1)
- RNASE1 (ribonuclease A family member 1, pancreatic)
- RNASE6 (ribonuclease A family member 6)
- SIGLEC9 (sialic acid binding Ig like lectin 9)
- SLA (Src like adaptor)
- SLAMF6 (SLAM family member 6)
- SLC5A9 (solute carrier family 5 member 9)
- SLCO2B1 (solute carrier organic anion transporter family member 2B1)
- SPARCL1 (SPARC like 1)
- SPTLC3 (serine palmitoyltransferase long chain base subunit 3)
- SRGN (serglycin)
- TRAF3IP3 (TRAF3 interacting protein 3)
- TREM2 (triggering receptor expressed on myeloid cells 2)
- TRPM3 (transient receptor potential cation channel subfamily M member 3)
- TYROBP (transmembrane immune signaling adaptor TYROBP)
- VSIG4 (V-set and immunoglobulin domain containing 4)
- XAF1 (XIAP associated factor 1)
